# carnitine O-acyltransferase activity

Organism: Macaca mulatta
Source: Gene Ontology annotations
Aspect: molecular function
Evidence codes: IEA electronic annotation

Catalysis of the transfer of an acyl group to an oxygen atom on the carnitine molecule.

Genes annotated directly (1):
- CPT1C (carnitine palmitoyltransferase 1C): enables, IEA

Further genes annotated to more specific terms (5):
CPT2 CPT1A CRAT CPT1B CROT

Identifier: GO:0016406
Parent terms: is a acyltransferase activity, transferring groups other than amino-acyl groups
Child terms with annotated genes: carnitine O-acetyltransferase activity (1); carnitine O-palmitoyltransferase activity (4); carnitine O-octanoyltransferase activity (2)
